Disease: Pustulosis of Palms and Soles
Species: Homo sapiens
Database: DisGeNET, all sources
UMLS: C0030246
Class: Disease or Syndrome

Score 0.3 or more (57):
IL36RN, AP1S3, TNF, APOE, CRP, HLA-C, IL6, IL23A, CARD14, CAT, RUNX3, CP, CSF2, GJB2, IL1B, IL4, IL12B, IL13, MKI67, NFKBIA, NOS2, PCNA, SERPINB8, PPARG, REL,
REN, S100A7, SOD2, STAT3, TGFA, TNFAIP3, TP53, TYK2, VEGFA, VNN2, VNN1, PTTG1, TNIP1, CARM1, TRAF3IP2, RIGI, CYP2S1, ERAP1, FBXL19, VNN3P, RNF114, IFIH1, CSMD1, LCE3D, ZC3H12C,
TAGAP, ZNF816, IL23R, IFNLR1, HCAR2, LCE3B, LCE3C

Score below 0.1, mostly text-mined (17):
CAMP, IL17A, CFB, CSF3, FGFR3, HLA-A, IL1RN, LCN2, LTA, SMAD7, TYMS, IL24, IL17RA, IL19, IL20, IL22, ATG16L1
